serine family amino acid biosynthetic process
Saccharomyces cerevisiae S288C, Gene Ontology annotations

The chemical reactions and pathways resulting in the formation of an amino acid derived from 3-phosphoglycerate (L-serine, glycine, L-cysteine and L-homocysteine).

Identifier: GO:0009070
Synonyms: serine family amino acid anabolism; serine family amino acid biosynthesis; serine family amino acid formation; serine family amino acid synthesis
Parent terms: is a amino acid biosynthetic process; is a carboxylic acid biosynthetic process
Child terms with annotated genes: glycine biosynthetic process (4); L-serine biosynthetic process (7); L-cysteine biosynthetic process (5); L-homocysteine biosynthetic process (3)
Aspect: biological process
Evidence codes: RCA reviewed computational analysis

Genes annotated directly: involved in, RCA (8):
- AGX1 (alanine--glyoxylate transaminase)
- GLY1 (threonine aldolase GLY1)
- SER1 (O-phospho-L-serine:2-oxoglutarate transaminase)
- SER2 (phosphoserine phosphatase)
- SER3 (phosphoglycerate dehydrogenase SER3)
- SER33 (phosphoglycerate dehydrogenase SER33)
- SHM1 (glycine hydroxymethyltransferase SHM1)
- SHM2 (glycine hydroxymethyltransferase SHM2)

Further genes annotated to more specific terms (7):
- CYS3 (cystathionine gamma-lyase CYS3)
- MET17 (bifunctional cysteine synthase/O-acetylhomoserine aminocarboxypropyltransferase MET17)
- LPD1 (dihydrolipoyl dehydrogenase)
- MCY1 (putative cysteine synthase)
- MET2 (homoserine O-acetyltransferase)
- CYS4 (cystathionine beta-synthase CYS4)
- HSU1 (cystathionine gamma-synthase)
